Organism: Drosophila melanogaster
Source: Gene Ontology annotations
Aspect: biological process
Evidence codes: IBA biological aspect of ancestor; IDA direct assay; IEA electronic annotation; IMP mutant phenotype

Genes annotated directly (3):
- PolrMT (RNA polymerase mitochondrial): involved in, IMP PMID:35449456
- Prim1 (DNA primase subunit 1): involved in, IDA PMID:2128488; IDA PMID:3119584; IDA PMID:6409898; IDA PMID:7929411; 2 more
- Prim2 (DNA primase subunit 2): involved in, IDA PMID:2128488; IDA PMID:3119584; IDA PMID:6409898; IEA; 1 more

GO term: DNA replication, synthesis of primer
The synthesis of a short nucleotide polymer using one strand of unwound DNA as a template. The product is usually a RNA molecule between 4-15 nucleotides long that provides a free 3'-OH that can be extended by DNA-directed DNA polymerases. In certain conditions, for example in response to DNA damage, some primases synthesize a DNA primer.
Identifier: GO:0006269
Parent terms: is a RNA biosynthetic process; part of DNA-templated DNA replication
